PREB (prolactin regulatory element binding)
Homo sapiens, ChEA3, ARCHS4 co-expression library

Content: the 300 genes whose expression follows the factor's most closely across public RNA-seq samples

Co-expressed genes (300):
OR51A10P, OR51K1P, HBBP1, ZNF280A, DNAH14, OR51I1, CSMD1, AHCYP3, SMPD2, RHBDD3, ADRM1, VPS13C, NAPRT, CYC1, COL6A4P1, PRELID1, LMAN2, MRPL12, SNRPB, P4HB, AURKAIP1, MTND5P32, DNAH8, COPE, RBM42,
SLC25A1, SLC25A10, SEC61A1, TMED9, PPP4C, PPP1CA, POLG, SRM, C1QBP, TUFM, YIF1A, MYDGF, MRPS34, SDF4, NDUFV1, IFRD2, RPL8, MRPL37, FASTKD4, HSD17B10, AAMP, SURF4, MDH2, MRPL38, POLD2,
CHCHD2, ATAD3A, PSMD8, FIP1L1, AHCY, WDR18, SMARCB1, DDOST, CCT7, PCYT2, PTGES2, RRP9, CCT3, SLC52A2, FASTK, FARSA, PYCR1, RALY, SEC13, POLDIP2, UQCRC1, NCLN, PSMD2, PSMD3, PES1,
EIF3G, RPN1, MOGS, VARS1, ISOC2, WDR5, APH1A, HSPBP1, TRIM4, ARF1, VWDE, NOC2L, CCDC86, SMG5, MLF2, UQCRFS1, DDX54, IPO4, SND1, PHB2, SCYL1, PRPF19, PRMT1, SLC2A7, CLUH,
TMEM214, EIF5A, XBP1, PHB1, STUB1, NME2, MRPL28, RAB1B, RUVBL2, PDIA4, LSM4, SIGMAR1, RER1, SLC39A1, DPP3, TRAP1, HM13, TRIB3, RAB5C, SHMT2, SMARCD2, CDK2AP2, AGPAT2, ESRRA, NELFB,
CORO1B, PPIB, USP5, PFN1, LRRC59, DDX49, NUBP2, BSG, ACADVL, EIF6, IRAK1, CDC34, ORAI1, TPD52L2, AMBP, HDHD5, RNF126, RPN2, SNRPA, YKT6, GPAA1, SDF2L1, MRPS2, RPS2P5, IMPDH1,
PPP1R14B, DUS1L, MYBPHL, GNB2, PSMA7, MRPS26, POLRMT, KIR3DS1, TUBG1, CHTF8, ECHS1, RAVER1, RPUSD1, DNAJA3, REEP4, RAC1P9, KLHDC3, HIRA, BOP1, CHMP1A, RPS2, SLC25A11, SEPHS2, CPTP, SPR,
EIF4H, TRIM28, GMPPA, PGAM1, MRPL11, MRPL41, EIF4EBP1, ATP5F1B, APEH, ASGR2, PSME3, USF1, NAA10, RCC1L, BRMS1, TMUB1, KDELR2, SCAMP2, U2AF2, GRWD1, YDJC, RPL29, CLPTM1, DHCR7, HSF1,
SZRD1, PDIA6, RNH1, BCAP31, PRMT5, LONP1, RPL18, ZBTB7A, DCXR, MAF1, WDR77, ST3GAL4, MYBL2, SLC4A2, RPS5, EDF1, FBXW5, DPH2, GCN1, ARMC6, GTF3C5, TRMT2A, PRADC1, TMEM161A, UBE2J2,
PTPA, NUDC, JTB, PSMD4, POLR2E, POLD1, EIF3C, GANAB, CCDC124, POP7, NPM3, INO80E, SLC1A5, KRT19P3, KEAP1, PGP, NUCB1, IDH2, PACSIN3, TTLL12, STIP1, ARL6IP4, TRAF7, SRSF9, GPX4,
E2F1, ALDOA, COASY, TMEM259, CFL1, PSMC3, AK2, ARF5, VCP, EDC4, GPS1, CTU2, SLC35B2, TMEM147, ECH1, RCE1, RBCK1, RPS19BP1, DDX56, PFKL, COX5A, PUF60, SGTA, POR, SLC5A6,
RAB35, MAZ, SLC43A1, UBE2M, DNAJB11, DYNC2I2, LRRC61, RNF167, SLC29A2, SSR2, BAX, MYBBP1A, ETFA, AUP1, STOML2, BLTP1, GET3, UPF1, FPGS, SCAMP3, TMX2, GET4, BAG6, PLA2G2F, NAXE
